Organism: Homo sapiens
Source: Human Phenotype Ontology gene annotations

Genes with this phenotype in their diseases (22):
- CASR (calcium sensing receptor): neonatal severe primary hyperparathyroidism (OMIM:239200)
- CDC73 (cell division cycle 73): Hyperparathyroidism-jaw tumor syndrome (ORPHA:99880, very frequent); Familial isolated hyperparathyroidism (ORPHA:99879, very frequent); Parathyroid carcinoma (ORPHA:143, very frequent)
- CDKN1B (cyclin dependent kinase inhibitor 1B): Multiple endocrine neoplasia type 4 (ORPHA:276152, very frequent)
- CLDN16 (claudin 16): renal hypomagnesemia 3 (OMIM:248250, 36/39)
- CYP27B1 (cytochrome P450 family 27 subfamily B member 1): Hypocalcemic vitamin D-dependent rickets (ORPHA:289157, very frequent); vitamin D-dependent rickets, type 1A (OMIM:264700, 1/1)
- CYP2R1 (cytochrome P450 family 2 subfamily R member 1): Hypocalcemic vitamin D-dependent rickets (ORPHA:289157, very frequent)
- CYP3A4 (cytochrome P450 family 3 subfamily A member 4): vitamin D-dependent rickets, type 3 (OMIM:619073)
- GCM2 (GCM transcription factor 2): Familial isolated hyperparathyroidism (ORPHA:99879, very frequent)
- GNAS (GNAS complex locus): pseudohypoparathyroidism type 1C (OMIM:612462, 6/6); Pseudohypoparathyroidism type 1B (ORPHA:94089, very frequent); Pseudohypoparathyroidism type 1A (ORPHA:79443, very frequent); 4 more
- GNAS-AS1 (GNAS antisense RNA 1): pseudohypoparathyroidism type 1B (OMIM:603233)
- KL (klotho): tumoral calcinosis, hyperphosphatemic, familial, 3 (OMIM:617994, 1/1)
- MEN1 (menin 1): Familial isolated hyperparathyroidism (ORPHA:99879, very frequent)
- NF1 (neurofibromin 1): 17q11 microdeletion syndrome (ORPHA:97685, occasional)
- PDE4D (phosphodiesterase 4D): PDE4D haploinsufficiency syndrome (ORPHA:439822, occasional)
- PHEX (phosphate regulating endopeptidase X-linked): X-linked dominant hypophosphatemic rickets (OMIM:307800)
- PRKAR1A (protein kinase cAMP-dependent type I regulatory subunit alpha): Acrodysostosis 1 with or without hormone resistance (OMIM:101800, 8/8)
- PTH1R (parathyroid hormone 1 receptor): Metaphyseal chondrodysplasia, Jansen type (ORPHA:33067)
- SEC61A1 (SEC61 translocon subunit alpha 1): hyperuricemic nephropathy, familial juvenile type 4 (OMIM:617056, 1/1)
- SOST (sclerostin): craniodiaphyseal dysplasia, autosomal dominant (OMIM:122860, 1/1)
- STX16 (syntaxin 16): Pseudohypoparathyroidism type 1B (ORPHA:94089, very frequent); pseudohypoparathyroidism type 1B (OMIM:603233)
- UMOD (uromodulin): familial juvenile hyperuricemic nephropathy type 1 (OMIM:162000, 2/2)
- VDR (vitamin D receptor): vitamin D-dependent rickets, type 2A (OMIM:277440)

Genes in whose patients this phenotype was looked for and not seen (4):
- CMPK2 (cytidine/uridine monophosphate kinase 2): Idiopathic Basal Ganglia Calcification 10 (OMIM:621018, 0/2)
- LRP6 (LDL receptor related protein 6): autosomal dominant osteopetrosis 4 (OMIM:621449, 0/3)
- SLC34A1 (solute carrier family 34 member 1): Fanconi renotubular syndrome 2 (OMIM:613388, 0/2)
- MIR140 (microRNA 140): spondyloepiphyseal dysplasia, nishimura type (OMIM:618618, 0/3)

Phenotype: Elevated circulating parathyroid hormone level
An abnormal increased concentration of parathyroid hormone.
Identifier: HP:0003165
Synonyms: Elevated circulating PTH level; Elevated serum parathyroid hormone; Elevated serum parathyroid hormone level; Elevated serum pth; Increased serum parathyroid hormone
Parent terms: is a Abnormal circulating calcium-phosphate regulating hormone concentration
